OVTOKO
Homo sapiens, Harmonizome dataset CCLE Cell Line Gene CNV Profiles

Human ovarian carcinoma cell line from clear cell adenocarcinoma. (BRENDA Tissue and Enzyme Source Ontology, BTO_0003499)

Set type: cell line
Association: gene-cell line associations by copy number variation of gene across cell lines
Measurement: copy number variation by microarray

High copy number (136):
SLF1 SND1 CALHM3 CALHM2 TAF5 MIR1307 ATP5MK CALHM1 NAB1 UPP2 CCDC148-AS1 LINC00208 PDCD11 CRPPA CCDC148 PIM3 IL17REL CRELD2 PDGFC ALG12 SLC4A3 TMEM237 ALS2 STRADB TRAK2
MPP4 CDK15 OBSL1 STK11IP INHA DENND1C HIF1A PRKCH CATSPERT LINC03033 KLHDC8B CIMIP7 CCDC71 LAMB2 LAMB2P1 OR4F4 MMS19 UBTD1 FRAT2 ANKS1B POLA2 SLC19A1 CDC42EP2 MLST8 IHO1
BRICD5 DNASE1L2 ECI1 E4F1 PGP CASKIN1 TRAF7 PAX8-AS1 RRP12 PGAM1 EXOSC1 ZDHHC16 TKT MIR3677 RNPS1 MIR940 MIR4717 ABCA3 DCP1A PAX8 LINC01193 COL18A1 ETV1 APOO PKDCC
MMAB MVK GNA13 AMZ2P1 SAT1 CFAP20DC NF1P2 KCTD10 UBE3B EML4 BRCA1 PROSER2-AS1 PROSER2 FDX2 ZGLP1 RAVER1 DDX12P ADGRG5 MYO1H ABRAXAS2 TYK2 ICAM3 LINC00965 TMEM184B ADGRG1
ADGRG3 TRIM50 GTF2IRD2P1 NSUN5 ZNF385B KDELR3 KCNJ4 CSNK1E DDX17 FAM3D RABGAP1L SESTD1 LITAF PRM3 PRM2 TNP2 PRM1 FAM66B SOCS1 PRR15L PNPO CDK5RAP3 SP2 SLC22A20P RMI2
CLEC16A LOC728175 SYNRG DDX52 IRF2 MECOM LOC400927 GYPA HNF1B CTAGE1 LOC100506085

Low copy number (462):
NVL, JRKL-AS1, TWIST2, LAMC3, FRMD3, BBS9, RUMY4, PPIAL4G, ANKRD20A12P, OR2T27, DYNC2H1, C21orf91, FOCAD, CAVIN2, NALCN, GRM5, TMEM198, MIR3132, CHPF, TTLL4, MIR3131, SLC23A3, STK36, ASIC4, CNOT9,
WNT6, CYP27A1, PRKAG3, WNT10A, RNF25, SLC11A1, CTDSP1, MIR26B, DNPEP, VIL1, GMPPA, CDK5R2, RETREG2, CFAP65, FEV, CRYBA2, MIR375, IHH, ZFAND2B, LOC100129175, LINC00608, DES, ABCB6, SPEG, PLCD4,
BCS1L, USP37, ZNF142, DNAJB2, ATG9A, PTPRN, STK16, RESP18, GLB1L, MIR153-1, TUBA4A, ANKZF1, TUBA4B, CXCR1, CXCR2, NHEJ1, CATIP, TMBIM1, RNU6-53P, CXCR2P1, RUFY4, GPBAR1, AAMP, PNKD, CNPPD1,
PDCD7, MIR4268, ARPC2, IGFBP5, RPL37A, KBTBD13, UBAP1L, SPG21, ANKDD1A, SLC51B, RASL12, SNORD70, SNORD11B, SNORD11, NOP58, PPIB, SNX22, TNS1, IGFBP2, PIF1, PLEKHO2, MTFMT, CARF, WDR12, TNP1,
CRYGC, CRYGB, CRYGD, PLEKHM3, SRGAP2B, CIAO2A, SNX1, FZD7, PECR, TMEM169, RBPMS2, MIR1272, FARSB, FAM117B, ICA1L, KCMF1, LINC01963, XRCC5, LOC200726, ADAM23, COL4A1, IDH1, IDH1-AS1, USP3, RPE,
CRYGA, CCNYL1, MIR4775, FZD5, METTL21A, ATIC, FN1, PCLAF, SUMO1, OAZ2, PAEP, LINC01502, OBP2A, LCN1, CCDC140, MOGAT1, CD28, LCN9, SOHLH1, EEF1B2, SNORD51, SNORA41, MIR3130-2, MIR3130-1, C9orf163,
SEC16A, INPP5E, TMEM250, ENTR1, PMPCA, DAPK2, FBXL22, USP3-AS1, MYL1, TRIM49, KCNE4, C2CD4B, MYMK, SMARCAL1, UBAC1, CTLA4, GLT6D1, CREB1, NDUFS1, GCSHP3, CMKLR2, APH1B, MDH1B, FASTKD2, LACTB,
MAP2, ACADL, LOC100507443, C2orf80, ICOS, FAM163B, NRP2, LOC100130451, ADAMTS13, SLC2A6, RPL7A, SNORD36C, SURF2, SURF6, SURF1, SURF4, REXO4, STKLD1, MED22, CACFD1, SNORD36B, SNORD24, SNORD36A, CSNK1G1, TRIP4,
GTF3C4, TTF1, KANSL1L, CAMSAP1, KCNT1, OBP2B, GBGT1, EPHA4, PAX3, SGPP2, CYP20A1, ACSL3, PPP1R26-AS1, BRD3OS, RAB8B, INO80D, ZDBF2, CA12, RPS27L, TPM1, PTH2R, LANCL1, PIKFYVE, CPO, MIR3689F,
MIR3689C, FCN1, FCN2, MIR3689A, MIR3689D2, MIR3689D1, MIR3689B, MIR3689E, H3P6, VPS13C, LOC401557, BARHL1, DDX31, SCG2, RALGDS, DIRC3, MED27, CNTN5, PPP1R26, VWC2L-IT1, MIR2355, MGC15885, MIR190A, CCL20, MIR5702,
SLIT3, ADAMTSL2, PLPP7, PRRC2B, SNORD62B, SNORD62A, UCK1, POMT1, LINC00607, MRPL44, SERPINE2, CFAP77, SPACA9, SETX, AP1S3, GTF3C5, CELP, RAPH1, ABI2, MRPS2, PIERCE1, RNU6ATAC, NACC2, BARD1, TCF7L1,
UNC80, CPS1, CPS1-IT1, MIR548F2, MIR4669, SLC19A3, LOC646736, VWC2L, AIF1L, MIR628, PIGB, DBH, WDFY1, FAM78A, NTNG2, GFI1B, TIPE3, DAW1, LEO1, MIR4713, DCAF13P3, AP4E1, USP50, MIR4776-1, MIR4776-2,
FOXB1, OLFM1, ONECUT1, QRFP, TSC1, POLR2M, SLC19A4P, MFF, MIR5703, IRS1, TM4SF20, MIR4439, RSL24D1, PIERCE2, RAB27A, PYGO1, MREG, SARDH, MIR1266, FAM124B, CUL3, ABO, AK8, BRD3, PRTG,
LRRC4C, CEL, ARPP19, RXRA, BCL2L10, TMOD2, WDR5, USP8, SPPL2A, GCNT3, TRPM7, LINC02907, COL4A3, ODF2, CERCAM, NUP214, CCPG1, DNAAF4, LOC151484, GPR55, ZNF280D, DNLZ, CARD9, TMOD3, GABPB1-IT1,
HDC, HSP90AB4P, GNB5, LYSMD2, DMXL2, SCG3, GLDN, FAM81A, TRUB2, SLC27A4, COQ4, SWI5, MIR219B, GOLGA2, URM1, MIR219A2, SPHKAP, BNIP2, ABCA12, LINC00926, FIBCD1, OR1L1, OR1N2, OR1L3, OR1J1,
OR1N1, OR1J2, OR1J4, OR1L8, ATOSA, OR1L4, AGFG1, AQP9, DNAAF4-CCPG1, GPR21, MIR600, MIR600HG, ZBTB26, ZBTB6, SNORD90, MORN5, NDUFA8, STRBP, PSMD1, HTR2B, SPATA3-AS1, SPATA3, COL4A2, LINC00471, B3GNT7,
SNORA75, SNORD20, SNORD82, MIR601, CRB2, LHX2, PDE6D, COPS7B, NPPC, MIR1471, SLC24A5, PTMA, GLE1, GPSM1, CTXN2, DKFZP434A062, MYEF2, MAPK6, MIR4712, GABPB1-AS1, GAPVD1, ST6GALNAC4, ST6GALNAC6, SLTM, GTF2A2,
CIZ1, MIR3154, MIR199B, TLN2, C9orf78, C2orf72, OR1Q1, OR1L6, OR1B1, OR1K1, OR5C1, LHX6, EID1, CERS6, ALPP, NYAP2, RHBDD1, RAPGEF1, SLC27A2, RC3H2, PDCL, SNAPC4, LOC151475, CAB39, TEX44,
PTGS1, MRRF, RBM18, RFX7, ITM2C, ZER1, ARMC9, MIR4777, NUCLEOLIN, LOC145783, MINDY2, DUT
